# RAB43

Organism: Homo sapiens
Source: Harmonizome dataset Pathway Commons Protein-Protein Interactions
Set type: interacting protein
Association: protein-protein associations from low-throughput or high-throughput protein-protein interaction data
Measurement: association by data aggregation

RAB43, member RAS oncogene family.  (NCBI Entrez Gene Database, 339122)

Genes (687):
ABI1 ABR ACAP2 ACOT11 ACSF2 ACTN4 ADAM10 ADRM1 AGK AHNAK AIDA AKT1S1 ANAPC7 ANKFY1 ANKRD11 ANXA1 ANXA11 ANXA2 ANXA3 ANXA4 ANXA5 ANXA6 ANXA7 ANXA9 AP1G1
AP1M2 AP1S1 AP2A1 AP2A2 AP2B1 AP2M1 AP3B1 AP3D1 AP3M1 AP3S1 APP APPL2 ARAF ARAP1 ARAP3 ARCN1 ARF1 ARF4 ARF6 ARFGEF1 ARFGEF2 ARFRP1 ARHGAP1 ARHGAP17 ARHGAP18
ARHGAP35 ARHGAP8 ARHGEF1 ARHGEF10L ARHGEF2 ARHGEF26 ARL1 ARL15 ARL2 ARL5A ARL6IP1 ARL8A ARL8B ASAH1 ASPSCR1 ATG3 ATG5 ATG7 ATM ATP6V0C ATP6V0D1 ATP6V1A ATP6V1B2 ATP6V1C1 ATP6V1C2
ATP6V1D ATP6V1E1 ATP6V1G1 ATP6V1H ATR BAIAP2 BAZ1A BAZ1B BCAP29 BCAP31 BCCIP BET1 BIN1 BLOC1S1 BLOC1S2 BLOC1S4 BLOC1S5 BLOC1S6 BNIP1 CAB39 CACYBP CADPS2 CALM1 CALR CANX
CASK CCDC50 CCND1 CDC23 CDC42 CDC42BPB CDC42BPG CDC42SE2 CDC5L CDIPT CDK1 CDK11A CDK4 CDK5 CENPV CFL1 CHD3 CHD4 CHEK1 CHMP1A CHMP1B CHMP2A CHMP5 CHMP6 CHP1
CIB1 CISD2 CKAP5 CLASP2 CLCN7 CLN5 CLPB CLTA CLTC CNN2 CNPY3 COG3 COG4 COG5 COMMD3 COPB1 COPB2 COPE COPG1 COPZ1 CPLX1 CPNE1 CPNE3 CSNK1A1 CSNK1D
CSNK2A2 CTNNB1 CTNND1 CTSA CUX1 DCTN2 DCTN3 DGKK DGKQ DIAPH1 DIDO1 DNM1L DNM2 DNMBP DOCK1 DOCK5 DOCK6 DOP1B DST DTNBP1 DUSP3 DYNC1H1 DYNC1I2 DYNC1LI1 DYNC1LI2
DYNLL1 DYNLRB1 ECSIT EGFR EHD1 EHD4 EIF2B1 EIF2B2 EIF2B3 EIF2B4 EIF2B5 EIF2D ELMO3 EPB41L2 EPB41L5 EPHA2 EPHB2 EPS8 EPS8L2 EPS8L3 ERBB3 ERBIN ERGIC1 ERGIC2 ERGIC3
ERLIN1 ERLIN2 EXOC1 EXOC2 EXOC3 EXOC4 EXOC5 EXOC6 EXOC7 EXOC8 EXPH5 FERMT1 FGD3 FGD4 FIG4 FLII FLNB FLOT1 FNBP1L FRMPD3 GAA GADD45GIP1 GALC GAPVD1 GBA1
GBF1 GDI2 GIGYF2 GLYR1 GM2A GNA11 GNAI1 GNAI2 GNAI3 GNAQ GNAS GNB1 GOLGA7 GOLIM4 GOLPH3 GOLPH3L GOLT1B GOPC GOSR1 GOSR2 GPRC5A GRB2 GRIPAP1 GRTP1 GSK3B
GTPBP1 HAUS1 HAUS3 HAX1 HCFC1 HGS HIP1 HIP1R HLA-B HLA-C HOOK1 HOOK2 HSPA1B HTT ILK ILKAP IPCEF1 IQGAP1 IQGAP2 IQGAP3 IRF9 IST1 ITPK1 JAK1 KHDRBS1
KIF11 KIF1A KIF20B KIF2A KIF4A KIF5B KIFC1 KLC1 KLC2 KLC4 KNTC1 LAMP1 LAMP2 LAMTOR3 LANCL1 LEMD3 LGMN LGR5 LIN7C LMO7 LRBA LRCH4 LRP10 LSG1 LYN
MAD2L1 MAP1S MAP2K2 MAP2K3 MAP2K4 MAPK1 MAPK13 MAPK14 MAPK3 MAPK7 MAPK8 MAPK8IP3 MAPKAPK2 MAPKAPK3 MAPRE1 MARK2 MCM2 MOB1B MON2 MOSPD2 MTOR MVB12A MVP MYH9 MYO6
MYO7B MYOF NAAA NAGLU NAPA NAPG NCAPG NCSTN NEDD1 NEK6 NEK9 NEU1 NF1 NF2 NIBAN2 NKIRAS2 NRAS NRBP1 NSF NSMCE3 NUDC NUP50 OSBP OSBPL10 OSBPL11
OSBPL3 OSBPL8 OXSR1 PACSIN2 PCTP PCYOX1 PDCD4 PDCD6 PDCD6IP PDS5A PDS5B PDZD8 PGAM5 PHB1 PHB2 PHLDA2 PHLDA3 PICK1 PIK3C2B PIK3R1 PIK3R4 PIN1 PITPNA PITPNB PITPNM1
PKN2 PLA2G4A PLA2G4B PLEC PLEK2 PLEKHA1 PLEKHA2 PLEKHA5 PLEKHA7 PLEKHF2 PLEKHG3 PLEKHH1 PLIN3 PLS1 PMF1 PPM1A PPM1B PPP1CA PPP1CB PPP1R7 PPP1R9B PPP2CA PPP2R1B PPP2R2A PPP4R3A
PPP5C PPT1 PRAF2 PRKAA1 PRKAB1 PRKAG1 PRKAR2A PRKCD PRKDC PSAP PSEN1 PTK2 PTK2B PTP4A1 PTPN1 PTPN6 PTPN9 RAB10 RAB11B RAB13 RAB14 RAB17 RAB18 RAB19 RAB1A
RAB1B RAB20 RAB21 RAB23 RAB25 RAB2A RAB33B RAB35 RAB3GAP1 RAB3GAP2 RAB5A RAB5B RAB5C RAB6A RAB7A RAB8A RAB9A RABAC1 RABEP1 RABL2A RABL3 RABL6 RAC1 RACGAP1 RACK1
RALA RALB RAN RANBP1 RANBP17 RANGAP1 RAP1A RAP1GDS1 RAP2B RAPGEF4 RASL11A RB1 RBX1 REPS1 RHEB RHOA RHOF RHOG RHOT1 RHOT2 RIC8A RIF1 RIMS1 RIN1 RINT1
RMND1 ROCK1 RPS6KA1 RPS6KA3 RPS6KA4 RPS6KA5 RRAS RRAS2 RSF1 RSU1 RTN3 RUFY1 SACM1L SAR1A SCAMP1 SCAMP2 SCAMP3 SCAMP4 SCARB2 SCFD1 SCFD2 SCP2 SCYL1 SDF4 SEC22B
SEC23A SEC31A SEC61A1 SEC61B SEC61G SEL1L SELENBP1 SEPTIN10 SEPTIN11 SEPTIN14 SEPTIN2 SEPTIN7 SEPTIN8 SEPTIN9 SFT2D2 SFT2D3 SGK3 SH2D3A SH3BP1 SH3GL2 SH3GLB1 SH3GLB2 SHB SHD SIGMAR1
SKP1 SLC25A33 SLC30A9 SMAD2 SMAD4 SMC1A SMC2 SMC3 SMC4 SNAP23 SNAP29 SNAPIN SNF8 SNPH SNTB2 SNX1 SNX12 SNX13 SNX14 SNX15 SNX17 SNX2 SNX27 SNX3 SNX4
SNX5 SNX6 SNX7 SNX8 SNX9 SPC25 SPECC1L SPTBN1 STAG1 STAM STAMBPL1 STARD10 STARD5 STARD7 STAT1 STAT3 STAT5A STAT5B STAT6 STEAP3 STK38 STK39 STOML2 STX12 STX16
STX17 STX18 STX3 STX4 STX5 STX7 STXBP2 STXBP3 SWAP70 SYK SYNE2 SYNJ2BP TAGLN2 TAOK1 TAOK3 TAP1 TAP2 TBC1D1 TBC1D10B TBC1D15 TBC1D17 TBC1D4 TBC1D9B TEC TELO2
TFRC TGFBRAP1 TJP1 TJP2 TLN1 TLN2 TM9SF1 TMED1 TMED10 TNFAIP8 TNK1 TOM1 TP53BP2 TPX2 TRAPPC3 TRAPPC4 TRAPPC5 TRIM24 TRIM28 TRRAP TSC1 TSG101 TTC19 TTI1 TUBGCP2
TXLNA TXLNG UBC UCHL3 UHRF1 ULK3 UNC93B1 URGCP USE1 USH1C USO1 USP8 USP9X VAC14 VAMP3 VAMP7 VAMP8 VAPA VAPB VASP VAV2 VIPAS39 VPS11 VPS16 VPS18
VPS25 VPS26A VPS28 VPS29 VPS33A VPS33B VPS35 VPS36 VPS37B VPS39 VPS45 VPS4A VPS4B VPS51 VPS52 VRK1 VTA1 VTI1A WASF2 WASH2P WASHC2A WASHC4 WASHC5 WASL WDFY1
WDFY3 WLS XPO4 XPO7 XPOT YIF1A YKT6 ZFPL1 ZFYVE1 ZW10 ZWILCH ZWINT

Link: http://www.ncbi.nlm.nih.gov/gene/339122
